NO cGMP PKG mediated neuroprotection
Homo sapiens, Harmonizome dataset WikiPathways Pathways 2024

Link: https://www.wikipathways.org/pathways/WP4008.html
Set type: pathway
Association: protein-pathway associations from curated pathways
Measurement: association by literature curation

Genes (46):
- PRKG2 (protein kinase cGMP-dependent 2)
- CNGA2 (cyclic nucleotide gated channel subunit alpha 2)
- GUCY1A2 (guanylate cyclase 1 soluble subunit alpha 2)
- GRIN2B (glutamate ionotropic receptor NMDA type subunit 2B)
- GUCY1A1 (guanylate cyclase 1 soluble subunit alpha 1)
- CAMK2G (calcium/calmodulin dependent protein kinase II gamma)
- NEFL (neurofilament light chain)
- AKAP9 (A-kinase anchoring protein 9)
- NFKB1 (nuclear factor kappa B subunit 1)
- CNGA3 (cyclic nucleotide gated channel subunit alpha 3)
- CNGB1 (cyclic nucleotide gated channel subunit beta 1)
- CAMK2B (calcium/calmodulin dependent protein kinase II beta)
- GRIN1 (glutamate ionotropic receptor NMDA type subunit 1)
- NOS2 (nitric oxide synthase 2)
- CNGB3 (cyclic nucleotide gated channel subunit beta 3)
- CYCS (cytochrome c, somatic)
- IL1B (interleukin 1 beta)
- NPPA (natriuretic peptide A)
- NPPB (natriuretic peptide B)
- ACTN2 (actinin alpha 2)
- TSPO (translocator protein)
- BAD (BCL2 associated agonist of cell death)
- CAMK2D (calcium/calmodulin dependent protein kinase II delta)
- DLG4 (discs large MAGUK scaffold protein 4)
- NOS3 (nitric oxide synthase 3)
- NOS1 (nitric oxide synthase 1)
- GRIN2C (glutamate ionotropic receptor NMDA type subunit 2C)
- NFKBIA (NFKB inhibitor alpha)
- BCL2 (BCL2 apoptosis regulator)
- CASP9 (caspase 9)
- IFNG (interferon gamma)
- PDE3A (phosphodiesterase 3A)
- XIAP (X-linked inhibitor of apoptosis)
- NPR1 (natriuretic peptide receptor 1)
- GRIN2A (glutamate ionotropic receptor NMDA type subunit 2A)
- GRIN2D (glutamate ionotropic receptor NMDA type subunit 2D)
- CNGA1 (cyclic nucleotide gated channel subunit alpha 1)
- PDE2A (phosphodiesterase 2A)
- CNGA4 (cyclic nucleotide gated channel subunit alpha 4)
- PPID (peptidylprolyl isomerase D)
- CALM1 (calmodulin 1)
- TNF (tumor necrosis factor)
- CAMK2A (calcium/calmodulin dependent protein kinase II alpha)
- CREB1 (cAMP responsive element binding protein 1)
- RELA (RELA proto-oncogene, NF-kB subunit)
- GUCY1B1 (guanylate cyclase 1 soluble subunit beta 1)
